# common ventricle

Organism: Mus musculus (genes given as human orthologs)
Source: Harmonizome dataset MPO Gene-Phenotype Associations
Set type: phenotype
Association: gene-phenotype associations from phenotyping studies of knockout mice
Measurement: association by various assays depending on phenotype

Genes (10):
- SALL4 (spalt like transcription factor 4)
- FLNA (filamin A)
- PCSK6 (proprotein convertase subtilisin/kexin type 6)
- MYL2 (myosin light chain 2)
- GATA4 (GATA binding protein 4)
- OVOL2 (ovo like zinc finger 2)
- NKX2-5 (NK2 homeobox 5)
- KAT6A (lysine acetyltransferase 6A)
- MYCN (MYCN proto-oncogene, bHLH transcription factor)
- SMYD1 (SET and MYND domain containing 1)

Link: http://www.informatics.jax.org/searches/Phat.cgi?id=MP:0010432
